microRNA set: VMA21
Species: Homo sapiens
Database: miEAA, miRTarBase mature

microRNAs (58):
- hsa-miR-16-5p
- hsa-miR-7854-3p
- hsa-miR-376a-5p
- hsa-miR-6796-5p
- hsa-miR-450b-5p
- hsa-miR-137-3p
- hsa-miR-4265
- hsa-miR-3152-3p
- hsa-miR-4322
- hsa-miR-143-5p
- hsa-miR-624-5p
- hsa-miR-4648
- hsa-miR-548aw
- hsa-miR-518a-5p
- hsa-miR-4654
- hsa-miR-548ag
- hsa-miR-126-5p
- hsa-miR-122-5p
- hsa-miR-92a-3p
- hsa-miR-7-1-3p
- hsa-miR-18a-3p
- hsa-miR-3944-5p
- hsa-miR-3915
- hsa-miR-6778-5p
- hsa-miR-6165
- hsa-miR-25-3p
- hsa-miR-7-2-3p
- hsa-miR-4769-5p
- hsa-miR-18a-5p
- hsa-miR-548g-3p
- hsa-miR-548ba
- hsa-miR-6851-5p
- hsa-miR-4760-5p
- hsa-miR-1233-5p
- hsa-miR-331-3p
- hsa-miR-4735-3p
- hsa-miR-6876-5p
- hsa-miR-330-3p
- hsa-miR-4296
- hsa-miR-4795-3p
- hsa-miR-548ai
- hsa-miR-92b-3p
- hsa-miR-4710
- hsa-miR-363-3p
- hsa-miR-527
- hsa-miR-3928-3p
- hsa-miR-18b-5p
- hsa-miR-3659
- hsa-miR-6759-5p
- hsa-miR-93-5p
- hsa-miR-8066
- hsa-miR-3689d
- hsa-miR-32-5p
- hsa-miR-570-5p
- hsa-miR-4476
- hsa-miR-367-3p
- hsa-miR-5589-3p
- hsa-miR-8061
